GO term: prostaglandin biosynthetic process
Species: Rattus norvegicus
Database: Gene Ontology annotations
Description: The chemical reactions and pathways resulting in the formation of prostaglandins, any of a group of biologically active metabolites which contain a cyclopentane ring.
Identifier: GO:0001516
Synonyms: prostaglandin anabolism; prostaglandin biosynthesis; prostaglandin formation; prostaglandin synthesis
Parent terms: is a prostaglandin metabolic process; is a prostanoid biosynthetic process
Child terms with annotated genes: cyclooxygenase pathway (15)
Aspect: biological process
Evidence codes: IBA biological aspect of ancestor; IDA direct assay; IEA electronic annotation; IMP mutant phenotype; ISO sequence orthology; ISS sequence or structural similarity; TAS traceable author statement

Genes annotated directly (14):
- Hpgds (hematopoietic prostaglandin D synthase): involved in, TAS PMID:9323136; IEA
- Pla2g4f (phospholipase A2, group IVF): acts upstream of or within, ISO
- Ptges (prostaglandin E synthase): involved in, IDA PMID:11067848; TAS PMID:11067848; IBA; IEA; 1 more
- Sigmar1 (sigma non-opioid intracellular receptor 1): involved in, IDA PMID:35487254
- Ptgds (prostaglandin D2 synthase): involved in, IDA PMID:7836410; IEA; ISO
- Ptges3 (prostaglandin E synthase 3): acts upstream of or within, ISO | involved in, IDA PMID:10922363; IMP PMID:10922363; ISS; IBA; 2 more
- Tbxas1 (thromboxane A synthase 1): involved in, ISS; IEA; ISO
- Ptgs2 (prostaglandin-endoperoxide synthase 2): involved in, IMP PMID:17673564; IEA; ISO
- Ptgis (prostaglandin I2 synthase): involved in, IMP PMID:10359560; IMP PMID:10536678; IMP PMID:15684702; IDA PMID:16094316; 4 more
- Cd74 (CD74 molecule): involved in, ISS; ISO
- Daglb (diacylglycerol lipase, beta): involved in, ISS; ISO
- Ptgs1 (prostaglandin-endoperoxide synthase 1): acts upstream of or within, ISO | involved in, IMP PMID:17673564; ISS; IEA
- Pla2g4a (phospholipase A2 group 4A): involved in, ISS; IEA; ISO
- Prxl2b (peroxiredoxin like 2B): involved in, ISS; IBA; ISO; ISS PMID:18006499

Genes annotated directly: involved in, ISO (4):
Akr1c8 Mif Pla2g10 Pnpla8

Genes annotated directly: involved in, IEA (4):
- AABR07054614.1
- Ptges2 (prostaglandin E synthase 2)
- Ptges3l (prostaglandin E synthase 3 like)
- Ptges3l1 (prostaglandin E synthase 3-like 1)

Further genes annotated to more specific terms (4):
Cthrc1, Sco1, Sphk1, Bdkrb1
